Gene set: PMC9585083-41467 2022 33739 MOESM4 ESM.xlsx-up-Supplementary Data 1 List Of NOTCH1 DE Genes Referred To Figure 3D
Species: Homo sapiens
Database: Enrichr library Rummagene signatures
Study: PMC9585083
Set type: gene sets mined from supplementary tables of open-access papers
Resource: https://rummagene.com/

Labelled up (115):
- ABCA6 (ATP binding cassette subfamily A member 6)
- ABHD6 (abhydrolase domain containing 6, acylglycerol lipase)
- ABI3 (ABI family member 3)
- AFF2 (ALF transcription elongation factor 2)
- AHNAK (AHNAK nucleoprotein)
- AICDA (activation induced cytidine deaminase)
- ALPK2 (alpha kinase 2)
- BBC3 (BCL2 binding component 3)
- BHLHE41 (basic helix-loop-helix family member e41)
- BNIP5 (BCL2 interacting protein 5)
- CAMP (cathelicidin antimicrobial peptide)
- CAPG (capping actin protein, gelsolin like)
- CAV1 (caveolin 1)
- CCL22 (C-C motif chemokine ligand 22)
- CCR4 (C-C motif chemokine receptor 4)
- CD24 (CD24 molecule)
- CD300A (CD300a molecule)
- CDH1 (cadherin 1)
- CDKL2 (cyclin dependent kinase like 2)
- COQ2 (coenzyme Q2, polyprenyltransferase)
- CR1 (complement C3b/C4b receptor 1 (Knops blood group))
- CR1L (complement C3b/C4b receptor 1 like)
- CR2 (complement C3d receptor 2)
- CSF1 (colony stimulating factor 1)
- CXCR3 (C-X-C motif chemokine receptor 3)
- CYRIA (CYFIP related Rac1 interactor A)
- DAPK2 (death associated protein kinase 2)
- DBNDD1 (dysbindin domain containing 1)
- DEF8 (differentially expressed in FDCP 8 homolog)
- DNASE1L3 (deoxyribonuclease 1L3)
- DNASE2 (deoxyribonuclease 2, lysosomal)
- DOK4 (docking protein 4)
- DTX1 (deltex E3 ubiquitin ligase 1)
- DUSP16 (dual specificity phosphatase 16)
- ENOX2 (ecto-NOX disulfide-thiol exchanger 2)
- ENTPD1 (ectonucleoside triphosphate diphosphohydrolase 1)
- FCRL3 (Fc receptor like 3)
- FCRL5 (Fc receptor like 5)
- FGD2 (FYVE, RhoGEF and PH domain containing 2)
- FGF2 (fibroblast growth factor 2)
- FGR (FGR proto-oncogene, Src family tyrosine kinase)
- FLT1 (fms related receptor tyrosine kinase 1)
- FYN (FYN proto-oncogene, Src family tyrosine kinase)
- GATM (glycine amidinotransferase)
- GNAZ (G protein subunit alpha z)
- GNGT2 (G protein subunit gamma transducin 2)
- GZMB (granzyme B)
- GZMH (granzyme H)
- HES1 (hes family bHLH transcription factor 1)
- HES5 (hes family bHLH transcription factor 5)
- HEY1 (hes related family bHLH transcription factor with YRPW motif 1)
- HLA-DMA (major histocompatibility complex, class II, DM alpha)
- HLA-DMB (major histocompatibility complex, class II, DM beta)
- HLA-DQA1 (major histocompatibility complex, class II, DQ alpha 1)
- HLA-DQA2 (major histocompatibility complex, class II, DQ alpha 2)
- HLA-DQB1 (major histocompatibility complex, class II, DQ beta 1)
- HLA-DQB2 (major histocompatibility complex, class II, DQ beta 2)
- HLA-DRB1 (major histocompatibility complex, class II, DR beta 1)
- HLA-DRB3 (major histocompatibility complex, class II, DR beta 3)
- HLA-DRB4 (major histocompatibility complex, class II, DR beta 4)
- HLA-DRB5 (major histocompatibility complex, class II, DR beta 5)
- HMCES (5-hydroxymethylcytosine binding, ES cell specific)
- HPGD (15-hydroxyprostaglandin dehydrogenase)
- IFNG (interferon gamma)
- IL18R1 (interleukin 18 receptor 1)
- IL19 (interleukin 19)
- IL1R2 (interleukin 1 receptor type 2)
- IL1RAP (interleukin 1 receptor accessory protein)
- ITGAM (integrin subunit alpha M)
- KALRN (kalirin RhoGEF kinase)
- KANK2 (KN motif and ankyrin repeat domains 2)
- LBH (LBH regulator of Wnt signaling pathway)
- LY86 (lymphocyte antigen 86)
- MALT1 (MALT1 paracaspase)
- MGAT3 (beta-1,4-mannosyl-glycoprotein 4-beta-N-acetylglucosaminyltransferase)
- MTSS1 (MTSS I-BAR domain containing 1)
- MYO1E (myosin IE)
- NEK6 (NIMA related kinase 6)
- NIBAN3 (niban apoptosis regulator 3)
- NOTCH1 (notch receptor 1)
- NRARP (NOTCH regulated ankyrin repeat protein)
- P2RY2 (purinergic receptor P2Y2)
- PECAM1 (platelet and endothelial cell adhesion molecule 1)
- PHOSPHO1 (phosphoethanolamine/phosphocholine phosphatase 1)
- PIGR (polymeric immunoglobulin receptor)
- PLAC8 (placenta associated 8)
- PLSCR1 (phospholipid scramblase 1)
- PRKAG2 (protein kinase AMP-activated non-catalytic subunit gamma 2)
- PRR5 (proline rich 5)
- PTGIR (prostaglandin I2 receptor)
- PTP4A1 (protein tyrosine phosphatase 4A1)
- RGS6 (regulator of G protein signaling 6)
- RHPN2 (rhophilin Rho GTPase binding protein 2)
- RHPN2P1 (rhophilin Rho GTPase binding protein 2 pseudogene 1)
- RUNX2 (RUNX family transcription factor 2)
- SIGLEC10 (sialic acid binding Ig like lectin 10)
- SIGLEC11 (sialic acid binding Ig like lectin 11)
- SIGLEC16 (sialic acid binding Ig like lectin 16 (gene/pseudogene))
- SLC12A3 (solute carrier family 12 member 3)
- SLC27A2 (solute carrier family 27 member 2)
- SNX30 (sorting nexin family member 30)
- SSH2 (slingshot protein phosphatase 2)
- SSPN (sarcospan)
- STAT4 (signal transducer and activator of transcription 4)
- SYT16 (synaptotagmin 16)
- SYTL3 (synaptotagmin like 3)
- TCL1A (TCL1 family AKT coactivator A)
- TESC (tescalcin)
- TMEM255A (transmembrane protein 255A)
- TMEM273 (transmembrane protein 273)
- TNIP3 (TNFAIP3 interacting protein 3)
- TRIB2 (tribbles pseudokinase 2)
- TTC39B (tetratricopeptide repeat domain 39B)
- XBP1 (X-box binding protein 1)
- ZFP92 (ZFP92 zinc finger protein)
